NAD DNA ADP-ribosyltransferase activity
Bos taurus, Gene Ontology annotations

Catalysis of the transfer of the ADP-ribose group of NAD+ to a residue in double-stranded DNA.

Identifier: GO:0140294
Parent terms: is a pentosyltransferase activity
Aspect: molecular function
Evidence codes: IEA electronic annotation

Genes annotated directly (1):
- PARP2 (poly(ADP-ribose) polymerase 2): enables, IEA
